# D-aspartate transmembrane transporter activity

Organism: Mus musculus
Source: Gene Ontology annotations
Aspect: molecular function
Evidence codes: IEA electronic annotation; ISO sequence orthology

Enables the transfer of D-aspartate from one side of a membrane to the other.

Genes annotated directly (1):
- Slc1a1 (solute carrier family 1 (neuronal/epithelial high affinity glutamate transporter, system Xag), member 1): enables, IEA; ISO

Identifier: GO:0140010
Parent terms: is a C4-dicarboxylate transmembrane transporter activity; is a D-amino acid transmembrane transporter activity
